Organism: Mus musculus
Source: MSigDB 2026.2.Mm, Mammalian Phenotype Ontology

Members (14):
Ambn, Nfe2l2, Nectin3, Fam20a, Sparc, Amtn, Amelx, Slc20a2, Nectin1, Peds1, Enam, Bnip2, Tgfb1, Rogdi

Gene list: MP_ABNORMAL_INCISOR_COLOR
anomaly in the color and shading of the incisor, which normally presents in shades of white
Exact source: MP:0010096
